anaerobic
Homo sapiens, Harmonizome dataset GeneRIF Biological Term Annotations

Set type: biological term
Association: gene-biological term associations from literature-supported statements describing functions of genes
Measurement: association by literature curation

Genes (11):
PPARD, CRP, GNAS, ACTN3, PPARGC1A, TLR4, EPAS1, BPI, LDHA, EGLN1, PTX3
